phenylacetate catabolic process
Gallus gallus, Gene Ontology annotations

The chemical reactions and pathways resulting in the breakdown of phenylacetate.

Identifier: GO:0010124
Synonyms: phenylacetate breakdown; phenylacetate catabolism; phenylacetate degradation
Parent terms: is a xenobiotic catabolic process; is a benzene-containing compound metabolic process; is a monocarboxylic acid catabolic process
Aspect: biological process
Evidence codes: IBA biological aspect of ancestor

Genes annotated directly (1):
- ACAA1 (acetyl-CoA acyltransferase 1): involved in, IBA
